Gene set: Chromosomal triplication
Species: Homo sapiens
Database: Enrichr library Rare Diseases GeneRIF Gene Lists
Set type: genes associated with a disease
Resource: https://www.ncbi.nlm.nih.gov/gene/about-generif

Genes (344):
MYCN, MIR26B, VIPR1, IGF1R, DOP1B, LCA5L, STYK1, LBH, SLC25A4, VAPA, SHH, EEF1A2, FGFR1, XIAP, COPS4, MIR532, GSTP1, PCBP2, XPO1, CYP2E1, TERT, SOD1, KIT, PVT1, NEK2,
PTPN11, ITGAM, CD86, NDNF, PPARG, CGB3, ITGB2, ITGAL, ITGB7, BACE1, ANG, TLX1, TNF, NQO1, TBK1, GLI1, RCAN1, ETS2, PRDM16, MIR26A1, KCNJ15, MYD88, NPM1, SUCLA2, PTEN,
MTHFD1L, AHSG, AMH, SIM2, ACVR1, RPA1, MIR16-1, ARHGAP4, FCER2, BCL2, TWIST1, MIRLET7A1, E2F1, RET, LGALS13, IGF2, APP, IGH, TCN2, COL1A1, TET2, KIF21A, IL10, BTG3, SERPINB5,
CGB5, CDKN2A, GRIN2B, CA2, VHL, SERPINB2, FABP7, KIR3DP1, CD38, MPL, RBM4, MIR196A1, MS4A1, TERC, MTRR, SOCS1, BUB1, SRSF4, NKX2-5, PTPRC, CHD7, TCN1, IFNG, TACC3, HOXA@,
IDH2, ZFPM2, CD5, USP16, CRYAB, MTHFD1, SH3BGR, CFAP410, ETV6, CCND2, FOXL2, CDKN1C, MIR155HG, HRAS, S100B, H19, PIK3CA, RB1, NFKB2, MIR15A, BACH1, MATR3, PGF, PLAC4, SYNJ1,
RBP4, TRB, ERBB2, MOSPD1, PCBP3, SHMT1, BRWD1, MN1, PAPPA2, ACO1, ATM, CYYR1, YWHAG, SYP, IL15, ADAMTS1, NEUROD2, BACE2, ITGA4, DYRK1A, AKT1, NAT2, HAS2, SGK1, MAPT,
STAG2, FREM1, MYC, CD40LG, APBA2, APPBP2, GPR17, ILRUN, AQP4, COL6A2, JAK2, PAPPA, KMT2A, PPARGC1A, CGA, CCND1, VEGFA, LETM1, FOXP1, SNCA, GATA1, APC, NFATC1, IMMT, MTOR,
TFE3, PIGN, MTR, MYH11, CDKN1B, AURKA, HLA-G, CD34, CCND3, ADORA1, CBS, ADORA2B, PLAG1, MDM2, CRELD1, ERVFRD-1, PSMB11, DLEU2, GPC3, EDN3, MALT1, KIR2DL4, HMGN1, INHA, IRF4,
HMGA1, MIAT, PRDM9, NOTCH1, SIX6, RPS14, JAG1, PML, APCDD1, RARA, TP53, ADAM12, GSTT1, SYCP3, SYNM, SNRNP70, DUX4L1, FHIT, SPART, PCNT, PTK2, IDH1, BDNF, EGFR, BCL6,
RACK1, CHAF1B, MYB, CTNNB1, SNAI2, CALR, ALK, GATA6, AIRE, SMARCB1, TFAP2B, TTC3, PKNOX1, IL2RA, FLT3, AKT3, REST, NRIP1, SUMO3, SF3B1, SIX1, COL6A1, TBX1, TFF2, SMARCA2,
CD55, FAS, ZAP70, BMP2, DICER1, GATA4, EDNRB, PMP22, FBXW7, SNX27, TRG, MET, FMR1, RUNX1, FOXC2, KRAS, CASP3, AGTR1, TWIST2, ADK, FOXC1, GLI3, DHFR, MBD5, UBE3A,
PDGFRA, HMGA2, PBRM1, KIF14, SOX11, OTX2, KIR2DL1, MED13L, NRAS, ZMYM2, CLLU1, IL17A, EZH2, HAND2, TFF3, KIR3DL3, SLC19A1, MECP2, CD40, KCNJ6, THADA, TFF1, P2RX7, WT1, CD200R1,
PSMG1, CDK4, U2AF1, CD200, GLI2, BCL3, GSTM1, MIR155, SMN1, MAD2L1, ASXL1, DEL17Q12, PRAM1, MECOM, TRIB1, BPTF, CD8A, GET1, MIR21, BBC3, BBS9, FGFR3, CD19, NLRP3, AFP,
MLH1, MIR29C, DNMT3A, ARHGAP20, USP7, CREBBP, CBFB, ERG, TMEM131, ERF, INHBA, MTHFR, ITGB1, HNF1B, CIC, PSEN1, ALS2, DUX4, MIR338
